Organism: Macaca mulatta
Source: Gene Ontology annotations
Aspect: molecular function
Evidence codes: IBA biological aspect of ancestor; IEA electronic annotation

Genes annotated directly (3):
- P2RY2: enables, IBA
- P2RY4: enables, IBA; IEA
- P2RY6: enables, IBA; IEA

GO term: G protein-coupled UTP receptor activity
Combining with a nucleotide and transmitting the signal to a heterotrimeric G-protein complex to initiate a change in cell activity, activated by UTP.
Identifier: GO:0045030
Parent terms: is a G protein-coupled pyrimidinergic nucleotide receptor activity
